Organism: Homo sapiens
Source: Harmonizome dataset GWASdb SNP-Disease Associations
Set type: disease
Association: gene-disease associations by manual GWAS curation
Measurement: genetic association by data aggregation from genome-wide association and other genetic association studies

Genes (232):
F7, MC1R, IRF4, ABO, NPRL3, F10, SURF4, BCL11A, OR51B5, FANCA, HBB, NOS1AP, HNF4A, UBQLNL, PROCR, HBG1, GCKR, OR51F1, CNOT1, UGT1A10, OR52I2, CEP85L, VWF, CSNK2A1, OR51E2,
OR51I1, KCNQ1, RNF207, RRM1, STIM1, OR51B6, ATP1B1, HBBP1, PCIF1, NAP1L4, SCN5A, CSMD1, EIF6, HBZ, SYT9, CT83, LIG3, TYR, SURF2, EPB41L4A, WWOX, NRP1, BNC2, SOX5, APOA5,
AKAP6, RYR1, SLC26A9, COL17A1, OTUD3, FADS1, ESRRG, LMNTD2, ZPR1, RFX3, PRKCQ, C18ORF21, TCL6, DPT, TCF7L2, BUD13, TMEM44, ARHGAP10, RAF1, PTPRG, FGF1, ADGRL3, RPRD1A, SLC4A4, PDE3A,
MCC, CDH9, DYNC2H1, NCKAP1L, CNKSR3, IL5RA, ELMO1, TRPM7, CLDN15, TTN, ASIC2, AGTR2, LDLRAD3, SCAND3, EXT1, PAIP2B, STAB2, OSBPL6, KCNH2, PHEX, ST6GALNAC3, ZNF204P, RBMS3, PHACTR1, HYKK,
SGCD, FBXL18, CCND2, AHRR, PDZRN3, CNTNAP2, ABCB11, IFRD1, DYSF, CDH26, ANKRD6, CLEC12B, CLDN14, PHF11, CACNA2D2, HK2, CAMK1D, ATP6V0A4, FOXP1, CDH2, SCN11A, THRB, LDB2, NLGN4X, MARCHF1,
ADAMTSL1, PLEKHG1, PRKCE, ROS1, VAV2, GNAL, SLC8A3, FGF14, TDP2, MBP, CREBBP, SRGAP1, BMPR1A, NME7, NUAK1, MAP2K5, DNAJC7, UNC13C, IL17RD, SEMA5A, FRMD6, SHISA9, DSCAM, TMEM233, ARMC2,
NCOA2, SYCE3, PRMT8, NCAM2, ARHGEF3, CNTN4, APCDD1L, SPRED3, SNX29, CTNNA3, DRD2, CDH13, KCNB2, PLPP3, MED27, ESR1, NKX2-5, PAX8, INTS13, USP43, CALCR, RAD51B, SVIL, DBH, DAB1,
SCARA3, DPYD, SLC24A2, RNF220, JAKMIP1, KLHL33, AJAP1, NRG1, SLC35F3, PACSIN1, MCTP2, SEZ6L, UROC1, LOC145845, CSGALNACT1, BMERB1, NELL1, C14orf132, CDKN2B-AS1, ROBO2, PPP6R1, XDH, LOC643542, CHN2, PPARD,
KCNK1, ERBB4, PLCG2, ACAN, TUSC3, CDHR5, MPZL1, LINC02873, SPATA17, LHFPL3, RASSF8, CDH18, TMEM258, GLRX3, PSORS1C3, DCDC2, COL25A1, KCNIP4, FHIT, LIN7A, FADS2, CORIN, C11orf21, USP31, TCEA3,
LPP, CDKAL1, SLC6A5, SLC9A9, ASTN1, NFATC2, LYRM4

Set: monogenic disease
A genetic disease that is the result of one or more abnormal alleles and may be dominant (a single copy of the abnormal allele is sufficient to give rise to the disease), semi-dominant, or recessive (requiring both copies of the gene to have an abnormal allele). (Human Disease Ontology, DOID_0050177)
Link: http://jjwanglab.org/gwasdb/gwasdb2/gwasdb2/go_trait/DOID:0050177
